Sporotrichosis
Homo sapiens, DisGeNET, all sources

UMLS: C0038034
Class: Disease or Syndrome

Score below 0.1, mostly text-mined (10):
- CAT (catalase)
- F12 (coagulation factor XII)
- IL2 (interleukin 2)
- IL4 (interleukin 4)
- MBL2 (mannose binding lectin 2)
- NOS2 (nitric oxide synthase 2)
- PRSS2 (serine protease 2)
- MASP2 (MBL associated serine protease 2)
- CLEC7A (C-type lectin domain containing 7A)
- PHF5A (PHD finger protein 5A)
